Set: ATR
Species: Homo sapiens
Database: Harmonizome dataset PhosphoSitePlus Substrates of Kinases
Description: ATR serine/threonine kinase. The protein encoded by this gene belongs the PI3/PI4-kinase family, and is most closely related to ATM, a protein kinase encoded by the gene mutated in ataxia telangiectasia. This protein and ATM share similarity with Schizosaccharomyces pombe rad3, a cell cycle checkpoint gene required for cell cycle arrest and DNA damage repair in response to DNA damage. This kinase has been shown to phosphorylate checkpoint kinase CHK1, checkpoint proteins RAD17, and RAD9, as well as tumor suppressor protein BRCA1. Mutations of this gene are associated with Seckel syndrome. An alternatively spliced transcript variant of this gene has been reported, however, its full length nature is not known. Transcript variants utilizing alternative polyA sites exist. [provided by RefSeq, Jul 2008] (NCBI Entrez Gene Database, 545)
Link: http://www.ncbi.nlm.nih.gov/gene/545
Set type: kinase
Association: substrate-kinase associations from low-throughput or high-throughput phosphoproteomics data
Measurement: association by data aggregation

Genes (59):
- XPA (XPA, DNA damage recognition and repair factor)
- BRCA1 (BRCA1 DNA repair associated)
- SMARCC2 (SWI/SNF related BAF chromatin remodeling complex subunit C2)
- NBN (nibrin)
- ZSCAN5A (zinc finger and SCAN domain containing 5A)
- CUX1 (cut like homeobox 1)
- MDM2 (MDM2 proto-oncogene)
- GINS2 (GINS complex subunit 2)
- CNOT2 (CCR4-NOT transcription complex subunit 2)
- HUWE1 (HECT, UBA and WWE domain containing E3 ubiquitin protein ligase 1)
- SUGP2 (SURP and G-patch domain containing 2)
- MARCKSL1 (MARCKS like 1)
- SMC1A (structural maintenance of chromosomes 1A)
- BORA (BORA aurora kinase A activator)
- TP53 (tumor protein p53)
- CCAR2 (cell cycle and apoptosis regulator 2)
- DCLRE1C (DNA cross-link repair 1C)
- NPM1 (nucleophosmin 1)
- VAMP2 (vesicle associated membrane protein 2)
- CCDC82 (coiled-coil domain containing 82)
- PRKDC (protein kinase, DNA-activated, catalytic subunit)
- ATRIP (ATR interacting protein)
- ATM (ATM serine/threonine kinase)
- MLH1 (mutL homolog 1)
- MDC1 (mediator of DNA damage checkpoint 1)
- RPA2 (replication protein A2)
- CGGBP1 (CGG triplet repeat binding protein 1)
- SUN2 (Sad1 and UNC84 domain containing 2)
- CHEK1 (checkpoint kinase 1)
- KMT2A (lysine methyltransferase 2A)
- DAXX (death domain associated protein)
- XRCC3 (X-ray repair cross complementing 3)
- RASSF1 (Ras association domain family member 1)
- CHEK2 (checkpoint kinase 2)
- BLM (BLM RecQ like helicase)
- SP1 (Sp1 transcription factor)
- ATR (ATR checkpoint kinase)
- RAD17 (RAD17 checkpoint clamp loader component)
- VCP (valosin containing protein)
- MCM2 (minichromosome maintenance complex component 2)
- CHTF18 (chromosome transmission fidelity factor 18)
- CREB1 (cAMP responsive element binding protein 1)
- GPS1 (G protein pathway suppressor 1)
- IRS1 (insulin receptor substrate 1)
- EWSR1 (EWS RNA binding protein 1)
- DBF4 (DBF4-CDC7 kinase regulatory subunit)
- RBBP8 (RB binding protein 8, endonuclease)
- SMARCAL1 (SNF2 related chromatin remodeling annealing helicase 1)
- POLH (DNA polymerase eta)
- E2F1 (E2F transcription factor 1)
- TUT1 (terminal uridylyl transferase 1, U6 snRNA-specific)
- CDKN2A (cyclin dependent kinase inhibitor 2A)
- FANCD2 (FA complementation group D2)
- SIAH1 (siah E3 ubiquitin protein ligase 1)
- FARSA (phenylalanyl-tRNA synthetase subunit alpha)
- UIMC1 (ubiquitin interaction motif containing 1)
- PHF14 (PHD finger protein 14)
- FANCA (FA complementation group A)
- MCM3 (minichromosome maintenance complex component 3)
